# regulation of COPII vesicle uncoating

Organism: Canis lupus familiaris
Source: Gene Ontology annotations
Aspect: biological process
Evidence codes: IEA electronic annotation

Any process that modulates the frequency, rate or extent of COPII vesicle uncoating, the process in which COPII vesicle coat proteins are disassembled, and released.

Genes annotated directly (1):
- SHISA5 (shisa family member 5): involved in, IEA

Identifier: GO:0090111
Parent terms: is a regulation of protein-containing complex disassembly
Regulates: regulates COPII vesicle uncoating
